Gene list: 17699766-Table1b
Species: Homo sapiens
Database: Harmonizome dataset GeneSigDB Published Gene Signatures
Study: PMID:17699766
Link: http://genesigdb.org/genesigdb/signaturedetail.jsp?signatureId=17699766-Table1b
Set type: PubMedID
Association: gene-PubMedID associations by PubMedID of publication reporting gene signature
Measurement: association by data aggregation

Genes (13):
DDX17, TIAM1, TRIO, IFRD1, RAPGEF2, TUBGCP3, NSUN2, FRAS1, ITM2B, GTF3C1, CENPA, CTBP2, ATXN1
